Organism: Mus musculus
Source: miEAA, miRWalk GO mature

microRNAs (9):
mmu-miR-124-3p, mmu-miR-15a-5p, mmu-miR-210-3p, mmu-miR-24-3p, mmu-miR-26b-5p, mmu-miR-27b-3p, mmu-miR-29b-3p, mmu-miR-340-5p, mmu-miR-362-5p

microRNA set: GO0070016 armadillo repeat domain binding
